Organism: Homo sapiens
Source: Gene Ontology annotations
Aspect: biological process
Evidence codes: IDA direct assay; IEA electronic annotation; IMP mutant phenotype; ISS sequence or structural similarity; NAS non-traceable author statement

Genes annotated directly (8):
- LMOD2 (leiomodin 2): involved in, IDA PMID:20685966; IMP PMID:25250574; IDA PMID:26370058
- LMOD3 (leiomodin 3): involved in, IMP PMID:25250574
- LMOD1 (leiomodin 1): involved in, IDA PMID:26370058
- SCIN (scinderin): involved in, ISS
- ARPC4: involved in, NAS PMID:11162547
- FMN1 (formin 1): involved in, IEA
- SPIRE1: involved in, IEA
- SPIRE2: involved in, IEA

Further genes annotated to more specific terms (20):
A0AAG2TVC3, ACTR2, ACTR3, ARPC1A, ARPC1B, ARPC2, ARPC3, ARPC5, ARPC5L, IQGAP2, JMY, MAGEL2, TRIM27, WASH2P, WASH3P, WASH4P, WASH6P, WASHC1, WHAMM, WIPF3

GO term: actin nucleation
The initial step in the formation of an actin filament, in which actin monomers combine to form a new filament. Nucleation is slow relative to the subsequent addition of more monomers to extend the filament.
Identifier: GO:0045010
Synonyms: actin filament nucleation
Parent terms: is a actin filament organization
Child terms with annotated genes: Arp2/3 complex-mediated actin nucleation (21); 'de novo' actin filament nucleation (1)
